# valine-tRNA ligase activity

Organism: Xenopus tropicalis
Source: Gene Ontology annotations
Aspect: molecular function
Evidence codes: IBA biological aspect of ancestor; IEA electronic annotation

Catalysis of the reaction: L-valine + ATP + tRNA(Val) = L-valyl-tRNA(Val) + AMP + diphosphate + 2 H+.

Genes annotated directly (2):
- vars1 (valyl-tRNA synthetase 1): enables, IEA; IBA
- vars2 (valyl-tRNA synthetase 2, mitochondrial): enables, IEA; IBA

Identifier: GO:0004832
Synonyms: valyl-tRNA synthetase activity
Parent terms: is a aminoacyl-tRNA ligase activity
